# cerebral cortex (part 10 of 12)

Organism: Mus musculus
Source: Alliance of Genome Resources curated wild-type expression
Aspect: anatomical structure
Further genes annotated only to more specific terms: 1659

Genes expressed here, continued:
- Rer1 (retention in endoplasmic reticulum sorting receptor 1): (TS28, knock-in reporter) PMID:24194600
- Rere: (TS21, RNA in situ) PMID:15618518; (TS27, RNA in situ) PMID:15618518
- Resp18: (TS28, RT-PCR) PMID:21104147; (TS28, RNA in situ) PMID:16602821; 1 more
- Rest: (TS22, RT-PCR) PMID:15755907; (TS22, RT-PCR) PMID:21884984; 6 more
- Ret (ret proto-oncogene): (TS27, RNA in situ) PMID:15618518; (TS28, RT-PCR)
- Rev3l: (TS22, RNA in situ) PMID:14681479; (TS28, knock-in reporter) PMID:24194600
- Rexo1: (TS28, RNA in situ) PMID:16602821
- Rexo2: (TS28, knock-in reporter) PMID:24194600
- Rexo4: (TS28, knock-in reporter) PMID:24194600
- Rexo5: (TS21, RNA in situ) PMID:16033648; (TS27, RNA in situ) PMID:16033648
- Rfc1: (TS27, RNA in situ) PMID:15618518; (TS21, RNA in situ) PMID:15618518
- Rfng (RFNG O-fucosylpeptide 3-beta-N-acetylglucosaminyltransferase): (TS20, RNA in situ) PMID:10675782; (TS27, RNA in situ) PMID:10675782
- Rft1 (RFT1 homolog): (TS28, knock-in reporter) PMID:24194600
- Rfx1: (TS21, RNA in situ) PMID:15618518; (TS27, RNA in situ) PMID:15618518
- Rfx3: (TS27, RNA in situ) PMID:15618518; (TS21, RNA in situ) PMID:15618518
- Rfx4: (TS21, RNA in situ) PMID:15618518; (TS20, RNA in situ) PMID:12925582
- Rfx7: (TS22, RNA in situ) PMID:14681479; (TS28, knock-in reporter) PMID:24194600
- Rfxank: (TS28, RNA in situ) PMID:16602821
- Rgl2: (TS28, RT-PCR)
- Rgma: (TS24, RNA in situ) PMID:23457482; (TS22, RNA in situ) PMID:15053976
- Rgmb: (TS24, RNA in situ) PMID:23457482; (TS22, RNA in situ) PMID:15053976; 1 more
- Rgp1: (TS28, knock-in reporter) PMID:24194600
- Rgs12: (TS21, immunohistochemistry) PMID:16145674
- Rgs2: (TS28, RT-PCR)
- Rgs4: (TS28, knock-in reporter); (TS28, RT-PCR)
- Rgs5: (TS28, knock-in reporter); (TS28, knock-in reporter) PMID:24194600; 1 more
- Rgs8: (TS28, RNA in situ) PMID:16602821
- Rgs9: (TS28, RNA in situ) PMID:16602821
- Rhbdl3: (TS28, RNA in situ) PMID:16602821; (TS28, knock-in reporter) PMID:24194600
- Rheb: (TS28, RNA in situ) PMID:16602821; (TS28, RT-PCR) PMID:35011720
- Rhob: (TS23, RNA in situ) PMID:16919471; (TS22, RNA in situ) PMID:19521500
- Rhod: (TS28, RT-PCR)
- Rhoj: (TS28, RNA in situ) PMID:16602821
- Rian (RNA imprinted and accumulated in nucleus): (TS28, RNA in situ) PMID:16602821
- Ric8a: (TS22, immunohistochemistry) PMID:29380551; (TS28, knock-in reporter) PMID:24194600; 2 more
- Ric8b: (TS28, knock-in reporter) PMID:24194600
- Rida: (TS28, RT-PCR)
- Rilpl2: (TS28, knock-in reporter) PMID:24194600
- Rimkla: (TS28, RNA in situ) PMID:21454531
- Rimklb: (TS28, knock-in reporter) PMID:24194600
- Rims3: (TS28, knock-in reporter) PMID:24194600
- Rims4: (TS28, RNA in situ) PMID:16602821
- Rin1: (TS28, knock-in reporter) PMID:24194600
- Rin3: (TS28, knock-in reporter) PMID:24194600
- Rint1: (TS28, knock-in reporter) PMID:24194600
- Rlbp1: (TS28, knock-in reporter) PMID:24194600
- Rmp64: (TS20, RT-PCR) PMID:23160044
- Rn7sk: (TS27, RNA in situ) PMID:16033648; (TS21, RNA in situ) PMID:16033648
- Rnase1: (TS28, RT-PCR)
- Rnaseh1: (TS28, RNA in situ) PMID:16602821
- Rnaset2a: (TS22, RNA in situ) PMID:14681479
- Rnaset2b: (TS22, RNA in situ) PMID:14681479; (TS28, knock-in reporter) PMID:24194600
- Rnd2: (TS22, RNA in situ) PMID:24572910; (TS24, RNA in situ) PMID:24572910; 2 more
- Rnd3: (TS22, RNA in situ) PMID:24572910; (TS24, RNA in situ) PMID:24572910; 3 more
- Rnf10: (TS28, knock-in reporter) PMID:24194600
- Rnf11: (TS21, RNA in situ) PMID:15618518; (TS22, RNA in situ) PMID:14681479
- Rnf112: (TS28, knock-in reporter) PMID:24194600
- Rnf113a1: (TS26, western) PMID:35429390; (TS20, immunohistochemistry) PMID:35429390; 10 more
- Rnf113a2: (TS22, RT-PCR) PMID:35429390
- Rnf121: (TS28, knock-in reporter) PMID:24194600
- Rnf128: (TS21, RNA in situ) PMID:15618518
- Rnf13: (TS28, knock-in reporter) PMID:24194600
- Rnf130: (TS28, RNA in situ) PMID:16602821
- Rnf133: (TS28, knock-in reporter) PMID:24194600
- Rnf14: (TS21, RNA in situ) PMID:15618518
- Rnf149: (TS22, RNA in situ) PMID:14681479
- Rnf166: (TS26, RNA in situ) PMID:33130818; (TS24, RNA in situ) PMID:33130818; 1 more
- Rnf167: (TS28, RNA in situ) PMID:15226823
- Rnf187: (TS27, RNA in situ) PMID:15618518
- Rnf19a: (TS27, RNA in situ) PMID:15618518
- Rnf2: (TS22, RNA in situ) PMID:30186101; (TS22, RNA in situ) PMID:19521500; 1 more
- Rnf20: (TS28, RNA in situ) PMID:15226823
- Rnf25: (TS28, knock-in reporter) PMID:24194600
- Rnf31: (TS28, RNA in situ) PMID:14678832; (TS25, RNA in situ) PMID:14678832
- Rnf34: (TS21, RNA in situ) PMID:15618518
- Rnf4: (TS27, RNA in situ) PMID:15618518; (TS23, knock-in reporter) PMID:20696907; 2 more
- Rnf41: (TS21, RNA in situ) PMID:15618518
- Rnf44: (TS21, RNA in situ) PMID:15618518
- Rnft2: (TS28, knock-in reporter) PMID:24194600
- Rnmt: (TS28, knock-in reporter) PMID:24194600
- Rnpc3: (TS23, RT-PCR) PMID:32338600; (TS20, RT-PCR) PMID:32338600
- Rnpep: (TS21, RNA in situ) PMID:16033648; (TS27, RNA in situ) PMID:16033648
- Rnpepl1: (TS28, RNA in situ) PMID:16602821
- Rnps1: (TS27, RNA in situ) PMID:16033648; (TS21, RNA in situ) PMID:16033648
- Rnu6: (TS22, RNA in situ) PMID:28790189
- Robo1: (TS21, immunohistochemistry) PMID:18054781; (TS21, western) PMID:30177526; 8 more
- Robo2: (TS25, immunohistochemistry) PMID:18054781; (TS21, immunohistochemistry) PMID:19366869; 4 more
- Robo4: (TS24, RNA in situ) PMID:15226823
- Rock2: (TS28, immunohistochemistry) PMID:16098146
- Rogdi: (TS28, RNA in situ) PMID:16602821
- Ror1: (TS28, RT-PCR) PMID:27162350
- Ror2: (TS21, RNA in situ) PMID:11429290
- Rora: (TS28, RT-PCR); (TS28, immunohistochemistry) PMID:14966198; 2 more
- Rorb: (TS26, RNA in situ) PMID:21368052; (TS24, immunohistochemistry) PMID:26655900; 10 more
- Rorc: (TS21, RNA in situ) PMID:15618518
- Rpa1 (replication protein A1): (TS20, RT-PCR) PMID:38459149
- Rpe: (TS22, RNA in situ) PMID:14681479; (TS25, RT-PCR) PMID:27215380
- Rpgrip1: (TS22, RNA in situ) PMID:21122108
- Rpia: (TS25, RT-PCR) PMID:27215380
- Rpl11: (TS23, RT-PCR) PMID:23359715; (TS26, RT-PCR) PMID:23359715; 1 more
- Rpl13a: (TS27, RT-PCR) PMID:39966711; (TS23, RT-PCR) PMID:39966711; 1 more
- Rpl5: (TS21, RNA in situ) PMID:16033648; (TS27, RNA in situ) PMID:16033648; 1 more
- Rpl7: (TS22, western) PMID:38849354; (TS20, western) PMID:38849354
- Rpl7l1: (TS28, knock-in reporter) PMID:24194600
- Rplp0: (TS28, western) PMID:25261685
- Rpn1: (TS22, RNA in situ) PMID:21966449; (TS22, RNA in situ) PMID:14681479
- Rpn2: (TS22, RNA in situ) PMID:14681479
- Rpp14: (TS22, RNA in situ) PMID:14681479
- Rpp25: (TS22, RNA in situ) PMID:14681479
- Rprd1b: (TS28, western) PMID:22264791
- Rps19bp1: (TS28, knock-in reporter) PMID:24194600
- Rps25: (TS28, RNA in situ) PMID:16602821
- Rps27: (TS28, RNA in situ) PMID:16602821
- Rps29: (TS28, RT-PCR)
- Rps4x: (TS28, RT-PCR)
- Rps6: (TS20, western) PMID:38849354; (TS22, western) PMID:38849354
- Rps6ka1: (TS28, RNA in situ) PMID:16602821
- Rps6ka2: (TS22, RNA in situ) PMID:14681479
- Rps6ka3: (TS28, RNA in situ) PMID:16602821; (TS21, western) PMID:20832397; 4 more
- Rps6kl1: (TS28, knock-in reporter) PMID:24194600
- Rpsa: (TS28, RT-PCR)
- Rptor: (TS28, RNA in situ) PMID:16602821
- Rpusd2: (TS28, knock-in reporter) PMID:24194600
- Rras: (TS28, RT-PCR)
- Rrm1: (TS22, RNA in situ) PMID:14681479
- Rrm2: (TS22, RNA in situ) PMID:14681479
- Rrm2b: (TS22, RNA in situ) PMID:14681479
- Rrp15: (TS28, RNA in situ) PMID:17163456; (TS22, RNA in situ) PMID:17163456
- Rrp8: (TS28, RNA in situ) PMID:16602821; (TS28, knock-in reporter) PMID:24194600
- Rspo2: (TS20, RNA in situ) PMID:37651925; (TS21, RT-PCR) PMID:27224923
- Rspo3: (TS23, RNA in situ) PMID:17035101; (TS20, RNA in situ) PMID:31351040
- Rsrp1: (TS28, RNA in situ) PMID:16602821
- Rtf1 (RTF1, Paf1/RNA polymerase II complex component): (TS28, RNA in situ) PMID:15226823
- Rtkn (rhotekin): (TS28, RT-PCR)
- Rtn1: (TS28, knock-in reporter) PMID:24194600
- Rtn2: (TS22, RNA in situ) PMID:14681479; (TS28, RNA in situ) PMID:16602821
- Rtn3: (TS27, RNA in situ) PMID:15618518; (TS21, RNA in situ) PMID:15618518
- Rtn4: (TS21, RNA in situ) PMID:15618518; (TS27, RNA in situ) PMID:15618518
- Rtn4ip1: (TS28, knock-in reporter) PMID:24194600
- Rtn4r: (TS23, immunohistochemistry) PMID:24449409; (TS28, RT-PCR) PMID:14614146; 1 more
- Rtn4rl1: (TS28, RNA in situ) PMID:14664809
- Rtn4rl2: (TS28, RNA in situ) PMID:14664809
- Rtraf: (TS28, knock-in reporter) PMID:24194600
- Rubcn: (TS28, RNA in situ) PMID:16602821
- Rufy2: (TS27, RNA in situ) PMID:16033648; (TS21, RNA in situ) PMID:16033648
- Rufy3: (TS24, immunohistochemistry) PMID:29089386; (TS28, RNA in situ) PMID:16602821; 1 more
- Rundc1: (TS28, RNA in situ) PMID:16602821
- Rundc3a: (TS28, knock-in reporter) PMID:24194600
- Runx1t1 (RUNX1 translocation partner 1): (TS23, RNA in situ) PMID:19618476; (TS28, RNA in situ) PMID:16602821; 2 more
- Runx2: (TS28, RT-PCR) PMID:19121369
- Runx3: (TS27, RNA in situ) PMID:15618518; (TS21, RNA in situ) PMID:15618518
- Rxfp3: (TS24, RNA in situ) PMID:15351514; (TS26, RNA in situ) PMID:15351514
- Rxra: (TS21, RNA in situ) PMID:15618518
- Rxrb: (TS22, RNA in situ) PMID:21122108; (TS27, RNA in situ) PMID:15618518
- Rxrg: (TS27, RNA in situ) PMID:15618518; (TS26, RNA in situ) PMID:30635555; 3 more
- Ryk (receptor-like tyrosine kinase): (TS28, RT-PCR); (TS22, RNA in situ) PMID:14681479
- Ryr1: (TS24, RNA in situ) PMID:9986730; (TS27, RNA in situ) PMID:10788707; 5 more
- Ryr2: (TS27, RNA in situ) PMID:10788707; (TS28, RNA in situ) PMID:10788707; 4 more
- Ryr3: (TS23, RNA in situ) PMID:10788707; (TS27, RNA in situ) PMID:10788707; 2 more
- S100a10 (S100 calcium binding protein A10 (calpactin)): (TS22, RNA in situ) PMID:14681479; (TS28, RNA in situ) PMID:16602821
- S100b: (TS28, immunohistochemistry) PMID:24120991
- S1pr1: (TS22, northern) PMID:11087877; (TS28, RNA in situ) PMID:16602821
- S1pr2: (TS28, RNA in situ) PMID:16602821
- S1pr3: (TS28, RNA in situ) PMID:16602821
- S1pr4: (TS28, RNA in situ) PMID:16602821; (TS28, RT-PCR)
- S1pr5: (TS28, RNA in situ) PMID:16602821
- Safb: (TS21, RNA in situ) PMID:16033648; (TS27, RNA in situ) PMID:16033648
- Sall2: (TS28, RNA in situ) PMID:16602821; (TS21, RNA in situ) PMID:15618518; 1 more
- Sall4 (spalt like transcription factor 4): (TS28, RNA in situ) PMID:16602821
- Samd14 (sterile alpha motif domain containing 14): (TS28, RNA in situ) PMID:15226823
- Samd3: (TS22, RNA in situ) PMID:30635555; (TS22, RNA in situ) PMID:14681479
- Samd4: (TS27, RT-PCR) PMID:26609159; (TS28, western) PMID:26609159; 7 more
- Samd4b: (TS23, RT-PCR) PMID:26609159; (TS21, RT-PCR) PMID:26609159; 7 more
- Sap18: (TS27, RNA in situ) PMID:15618518; (TS21, RNA in situ) PMID:15618518
- Sar1a: (TS28, RNA in situ) PMID:15226823
- Sarm1: (TS28, RT-PCR) PMID:17724133
- Sarnp (SAP domain containing ribonucleoprotein): (TS28, RNA in situ) PMID:15226823
- Sars1: (TS28, knock-in reporter) PMID:24194600
- Sars2: (TS22, RNA in situ) PMID:14681479
- Sart1: (TS28, knock-in reporter) PMID:24194600
- Sart3: (TS27, RNA in situ) PMID:16033648; (TS21, RNA in situ) PMID:16033648
- Sat1: (TS22, RNA in situ) PMID:14681479
- Satb1: (TS27, RNA in situ) PMID:15618518; (TS23, RNA in situ) PMID:18250082; 7 more
- Satb2: (TS28, RNA in situ) PMID:16602821; (TS25, immunohistochemistry) PMID:42275152; 35 more
- Sbf2: (TS21, RNA in situ) PMID:16750429
- Sbk1: (TS28, knock-in reporter) PMID:24194600; (TS22, RNA in situ) PMID:14681479
- Sbno1: (TS28, knock-in reporter) PMID:24194600
- Scaf4: (TS22, RNA in situ) PMID:14681479
- Scaf8: (TS21, RNA in situ) PMID:16033648; (TS27, RNA in situ) PMID:16033648
- Scamp5: (TS28, knock-in reporter) PMID:24194600
- Scand1: (TS21, RNA in situ) PMID:16033648
- Scarb1: (TS28, knock-in reporter) PMID:24194600
- Scd2: (TS22, RNA in situ) PMID:14681479; (TS27, RNA in situ) PMID:14651920
- Scg2: (TS22, RNA in situ) PMID:14681479; (TS28, knock-in reporter) PMID:24194600; 2 more
- Scg3: (TS28, RT-PCR); (TS23, RNA in situ) PMID:21267068
- Scgn: (TS27, RT-PCR) PMID:20529129
- Sclt1: (TS23, RT-PCR) PMID:30626697
- Scmh1: (TS21, RNA in situ) PMID:10653359; (TS22, RNA in situ) PMID:22028030
- Scn10a: (TS28, RT-PCR) PMID:26971948
- Scn11a: (TS28, RT-PCR)
- Scn3a: (TS21, RT-PCR) PMID:14973256
- Scn9a: (TS28, RT-PCR)
- Scpep1 (serine carboxypeptidase 1): (TS28, immunohistochemistry) PMID:16461364; (TS28, RNA in situ) PMID:16602821
- Scrg1: (TS28, northern) PMID:11087671; (TS27, northern) PMID:11087671; 1 more
- Scrn1: (TS28, RNA in situ) PMID:16602821
- Scrt1: (TS27, RNA in situ) PMID:16773660; (TS28, RNA in situ) PMID:16602821; 1 more
- Scrt2: (TS27, RNA in situ) PMID:16773660; (TS28, RNA in situ) PMID:16602821; 1 more
- Sdc4 (syndecan 4): (TS28, knock-in reporter) PMID:24194600
- Sdcbp: (TS28, RNA in situ) PMID:16602821
- Sdccag8: (TS23, western) PMID:25088364; (TS24, immunohistochemistry) PMID:25088364
- Sdf4: (TS28, RT-PCR)
- Sdha: (TS22, RNA in situ) PMID:14681479; (TS28, knock-in reporter) PMID:24194600; 1 more
- Sdhb: (TS25, RT-PCR) PMID:27215380; (TS25, western) PMID:27215380; 1 more
- Sdhc: (TS28, knock-in reporter) PMID:24194600; (TS25, RT-PCR) PMID:27215380; 1 more
- Sdhd: (TS25, RT-PCR) PMID:27215380; (TS22, RNA in situ) PMID:14681479
- Sebox: (TS28, RNA in situ) PMID:10922053
- Sec11c: (TS22, RNA in situ) PMID:14681479
- Sec16a (SEC16 homolog A, endoplasmic reticulum export factor): (TS27, western) PMID:29099309
- Sec23a (SEC23 homolog A, COPII coat complex component): (TS28, RNA in situ) PMID:16602821
- Sec24d: (TS23, RNA in situ) PMID:21267068
- Sec63: (TS28, knock-in reporter) PMID:24194600
- Sel1l3: (TS23, RNA in situ) PMID:21267068
- Selenop (selenoprotein P): (TS21, RNA in situ) PMID:18956332; (TS26, RNA in situ) PMID:18956332; 4 more
- Selenot: (TS25, RNA in situ) PMID:40939884; (TS28, RNA in situ) PMID:40939884; 2 more
- Sem1: (TS28, RT-PCR); (TS22, RNA in situ) PMID:14681479; 1 more
- Sema3a: (TS28, RNA in situ) PMID:16602821; (TS24, RNA in situ) PMID:9811588; 3 more
- Sema3b: (TS28, RNA in situ) PMID:16602821
- Sema3c: (TS22, RNA in situ) PMID:9811588; (TS22, RNA in situ) PMID:21966449; 4 more
- Sema3f: (TS28, knock-in reporter) PMID:24194600; (TS28, RNA in situ) PMID:20006658; 1 more
- Sema4a: (TS28, RNA in situ) PMID:16602821; (TS23, RNA in situ) PMID:8812066
- Sema4b: (TS23, RNA in situ) PMID:8812066; (TS28, RNA in situ) PMID:16602821
- Sema4c: (TS24, RNA in situ) PMID:7656991
- Sema4d (sema domain, immunoglobulin domain (Ig), transmembrane domain (TM) and short cytoplasmic domain, (semaphorin) 4D): (TS28, RNA in situ) PMID:16602821; (TS22, RNA in situ) PMID:8969198; 1 more
- Sema4f (sema domain, immunoglobulin domain (Ig), TM domain, and short cytoplasmic domain): (TS22, immunohistochemistry) PMID:21945643; (TS23, western) PMID:21945643; 2 more
- Sema4g: (TS22, RNA in situ) PMID:10495281
- Sema5a: (TS28, RT-PCR); (TS28, RNA in situ) PMID:16602821; 4 more
- Sema5b: (TS23, RNA in situ) PMID:8812066
- Sema6a (sema domain, transmembrane domain (TM), and cytoplasmic domain, (semaphorin) 6A): (TS21, RNA in situ) PMID:9204478; (TS25, RNA in situ) PMID:9204478; 1 more
- Sema6c: (TS22, RNA in situ) PMID:17029982; (TS24, immunohistochemistry) PMID:17029982; 6 more
- Sema6d: (TS28, RNA in situ) PMID:16602821; (TS21, RNA in situ) PMID:14715272
- Sema7a: (TS26, RT-PCR) PMID:23696569; (TS22, RNA in situ) PMID:14681479; 3 more
- Senp2: (TS20, western) PMID:27717094; (TS22, western) PMID:27717094; 7 more
- Senp5: (TS24, RT-PCR) PMID:34988397; (TS21, RT-PCR) PMID:34988397; 3 more
- Sephs2: (TS22, RNA in situ) PMID:14681479
- Septin1: (TS28, western) PMID:32146512; (TS28, immunohistochemistry) PMID:32146512
- Septin11: (TS21, western) PMID:29191246; (TS27, western) PMID:29191246; 3 more
- Septin14: (TS28, western) PMID:20181826; (TS27, RT-PCR) PMID:20181826; 3 more
- Septin3 (septin 3): (TS25, western) PMID:20181826; (TS28, RNA in situ) PMID:16602821; 4 more
- Septin4: (TS27, western) PMID:20181826; (TS23, western) PMID:20181826; 4 more
- Septin5: (TS28, immunohistochemistry) PMID:14614146; (TS28, RT-PCR) PMID:14614146; 1 more
- Septin6: (TS28, RNA in situ) PMID:16602821
- Septin7: (TS22, RNA in situ) PMID:14681479
- Septin8: (TS21, RNA in situ) PMID:15890332
- Serbp1: (TS23, RNA in situ) PMID:16919471
- Serf1: (TS28, RNA in situ) PMID:16602821
- Serf2: (TS28, knock-in reporter) PMID:24194600
- Serpinb6a: (TS28, northern) PMID:9875564; (TS27, RNA in situ) PMID:9875564; 1 more
- Serpine2: (TS22, immunohistochemistry) PMID:8306878
- Serpinf1: (TS28, RNA in situ) PMID:16602821
- Serpinh1: (TS28, RNA in situ) PMID:16602821
- Sertad4b: (TS28, knock-in reporter) PMID:24194600; (TS22, RNA in situ) PMID:14681479
- Sesn1: (TS28, knock-in reporter) PMID:24194600
- Sesn2: (TS28, RNA in situ) PMID:16602821
- Set: (TS26, RNA in situ) PMID:10847589; (TS28, RNA in situ) PMID:10847589
- Setbp1: (TS28, RNA in situ) PMID:16602821
- Setd1b: (TS21, RNA in situ) PMID:16033648; (TS27, RNA in situ) PMID:16033648
- Setd2 (SET domain containing 2): (TS24, RT-PCR) PMID:34226540; (TS26, RT-PCR) PMID:34226540; 4 more
- Setd5: (TS23, immunohistochemistry) PMID:32299058; (TS22, RNA in situ) PMID:14681479
- Setd6: (TS28, knock-in reporter) PMID:24194600
- Setd7: (TS22, RNA in situ) PMID:14681479
- Setdb1: (TS28, RNA in situ) PMID:16602821
- Setmar: (TS22, RNA in situ) PMID:14681479
- Sez6: (TS28, RNA in situ) PMID:16602821; (TS23, RT-PCR) PMID:36368155; 1 more
- Sez6l: (TS28, RNA in situ) PMID:16602821
- Sf1: (TS28, RNA in situ) PMID:16602821; (TS21, RNA in situ) PMID:16033648; 2 more
- Sf3a1: (TS27, RNA in situ) PMID:16033648; (TS21, RNA in situ) PMID:16033648
- Sf3a3: (TS21, RNA in situ) PMID:16033648; (TS27, RNA in situ) PMID:16033648
- Sf3b1: (TS27, RNA in situ) PMID:16033648; (TS21, RNA in situ) PMID:16033648
- Sf3b3: (TS27, RNA in situ) PMID:16033648; (TS21, RNA in situ) PMID:16033648
- Sf3b4: (TS21, RNA in situ) PMID:16033648; (TS27, RNA in situ) PMID:16033648
- Sf3b6: (TS21, RNA in situ) PMID:16033648; (TS27, RNA in situ) PMID:16033648
- Sfn: (TS22, RNA in situ) PMID:14681479
- Sfpq: (TS21, RNA in situ) PMID:16033648; (TS27, RNA in situ) PMID:16033648
- Sfrp1: (TS26, RNA in situ) PMID:30635555; (TS28, RNA in situ) PMID:16602821; 2 more
- Sfrp2: (TS22, RNA in situ) PMID:14681479
- Sfrp4: (TS22, RNA in situ) PMID:9739103; (TS22, RNA in situ) PMID:14681479
- Sfswap: (TS28, RNA in situ) PMID:16602821
- Sfxn1: (TS28, knock-in reporter) PMID:24194600
- Sfxn5: (TS28, knock-in reporter) PMID:24194600
- Sgk3: (TS22, RNA in situ) PMID:14681479
- Sgo1: (TS22, RNA in situ) PMID:14681479; (TS28, immunohistochemistry) PMID:28748208
- Sgo2a: (TS22, RNA in situ) PMID:14681479
- Sgpl1: (TS22, RNA in situ) PMID:14681479; (TS23, immunohistochemistry) PMID:23041657
- Sgsm1: (TS28, immunohistochemistry) PMID:17509819; (TS28, RT-PCR) PMID:18784308; 1 more
- Sh3bgr: (TS22, RNA in situ) PMID:14681479
- Sh3gl1: (TS28, western) PMID:25771685; (TS24, western) PMID:25771685; 3 more
- Sh3gl2: (TS28, western) PMID:25771685; (TS27, western) PMID:25771685; 4 more
- Sh3gl3: (TS28, western) PMID:25771685; (TS28, RNA in situ) PMID:10816441; 4 more
- Sh3glb1: (TS24, western) PMID:25771685; (TS26, western) PMID:25771685; 3 more
- Sh3glb2: (TS23, RNA in situ) PMID:21267068
- Sh3tc2: (TS28, knock-in reporter) PMID:24194600
- Shank1: (TS28, RT-PCR) PMID:16606358; (TS28, RT-PCR) PMID:30319350; 6 more
- Shank2: (TS28, RNA in situ) PMID:16606358; (TS23, RT-PCR) PMID:16606358; 5 more
- Shank3: (TS23, RT-PCR) PMID:16606358; (TS28, western) PMID:31600191; 9 more
- Shc2: (TS28, western) PMID:15716419
- Shc3: (TS28, western) PMID:15716419; (TS28, RT-PCR); 1 more
- Shc4: (TS22, immunohistochemistry) PMID:21117147; (TS24, RNA in situ) PMID:22948967; 1 more
- Shcbp1: (TS24, RNA in situ) PMID:20436479; (TS22, RNA in situ) PMID:20436479
- Shf: (TS23, RNA in situ) PMID:21267068; (TS28, knock-in reporter) PMID:24194600
- Shh: (TS28, knock-in reporter) PMID:24194600; (TS22, RNA in situ) PMID:14681479; 9 more
- Shisa2: (TS20, RNA in situ) PMID:17481602
- Shisa7: (TS27, RNA in situ) PMID:26623514; (TS28, RNA in situ) PMID:26623514; 1 more
- Shisa9: (TS28, RNA in situ) PMID:20185686; (TS26, RNA in situ) PMID:20185686
- Shox2: (TS27, RNA in situ) PMID:15618518
- Shq1 (SHQ1 homolog (S. cerevisiae)): (TS28, western) PMID:39326821; (TS23, western) PMID:39326821; 6 more
- Shroom1: (TS22, RNA in situ) PMID:14681479
- Shroom4: (TS28, RT-PCR) PMID:16249884
- Siah1b: (TS22, RNA in situ) PMID:14681479
- Sigmar1: (TS28, knock-in reporter) PMID:24194600
- Sik1: (TS22, RNA in situ) PMID:14681479
- Sil1: (TS23, immunohistochemistry) PMID:16282978
- Sim1: (TS28, RNA in situ) PMID:16602821
- Sim2: (TS24, RNA in situ) PMID:8812055
- Sin3a: (TS28, RNA in situ) PMID:16602821; (TS24, immunohistochemistry) PMID:27399968; 4 more
- Sin3b: (TS21, RNA in situ) PMID:15618518; (TS28, RNA in situ) PMID:16602821
- Sipa1l1: (TS28, knock-in reporter) PMID:24194600
- Siral2: (TS23, RNA in situ) PMID:21267068
- Sirpa: (TS28, RNA in situ) PMID:16602821; (TS28, knock-in reporter) PMID:24194600
- Sirt1: (TS20, western) PMID:23160044; (TS26, western) PMID:23160044; 6 more
- Sirt2: (TS23, western) PMID:21791548; (TS27, western) PMID:21791548; 2 more
- Sirt3: (TS28, knock-in reporter) PMID:24194600
- Sirt4: (TS28, knock-in reporter) PMID:24194600
- Sirt6: (TS28, RNA in situ) PMID:16602821
- Sirt7: (TS28, RNA in situ) PMID:16602821
- Six2: (TS22, RNA in situ) PMID:14681479; (TS27, RNA in situ) PMID:15618518
- Six3: (TS27, RNA in situ) PMID:15973738; (TS27, RNA in situ) PMID:15618518; 7 more
- Six5: (TS22, RNA in situ) PMID:14681479; (TS21, RNA in situ) PMID:15618518
- Ska2: (TS28, knock-in reporter) PMID:24194600
- Skil: (TS28, RNA in situ) PMID:16602821
- Skor1: (TS20, RNA in situ) PMID:17292623
- Skp1: (TS21, RNA in situ) PMID:15618518; (TS27, RNA in situ) PMID:15618518
- Sla: (TS22, RNA in situ) PMID:30635555; (TS22, RNA in situ) PMID:14681479
- Slain1: (TS28, western) PMID:23077057
- Slain2: (TS28, western) PMID:23077057
- Slc11a1: (TS28, RT-PCR)
- Slc12a2: (TS21, RNA in situ) PMID:18250082; (TS27, RNA in situ) PMID:11287208; 7 more
- Slc12a5: (TS28, western) PMID:14648690; (TS28, western) PMID:31910261; 16 more
- Slc12a9: (TS22, RNA in situ) PMID:14681479
- Slc13a2: (TS22, RNA in situ) PMID:14681479; (TS23, RNA in situ) PMID:21267068
- Slc13a3: (TS28, RNA in situ) PMID:16602821
- Slc14a1: (TS23, RNA in situ) PMID:21267068; (TS22, RNA in situ) PMID:14681479
- Slc14a2: (TS23, RNA in situ) PMID:21267068
- Slc15a2: (TS22, RNA in situ) PMID:14681479; (TS23, RNA in situ) PMID:21267068
- Slc16a1: (TS22, RNA in situ) PMID:14681479; (TS23, RNA in situ) PMID:21267068
- Slc16a10: (TS26, RT-PCR) PMID:23696569; (TS27, RT-PCR) PMID:23696569; 1 more
- Slc16a14: (TS22, RNA in situ) PMID:14681479; (TS23, RNA in situ) PMID:21267068
- Slc16a2: (TS28, western) PMID:21264952; (TS23, RNA in situ) PMID:21267068
- Slc16a3: (TS28, knock-in reporter) PMID:24194600; (TS28, RNA in situ) PMID:16602821
- Slc16a6: (TS28, RNA in situ) PMID:16602821
- Slc17a5: (TS28, immunohistochemistry) PMID:16023578; (TS21, immunohistochemistry) PMID:16023578
- Slc17a6: (TS28, RT-PCR) PMID:17651422; (TS28, knock-in reporter) PMID:24194600; 5 more
- Slc17a7: (TS28, RT-PCR) PMID:17651422; (TS28, RT-PCR) PMID:29184203; 11 more
- Slc18a1: (TS28, RT-PCR)
- Slc19a1: (TS22, RNA in situ) PMID:14681479
- Slc1a1: (TS28, immunohistochemistry) PMID:15381924; (TS28, knock-in reporter) PMID:24194600; 3 more
- Slc1a2: (TS23, RNA in situ) PMID:21267068; (TS28, RT-PCR); 3 more
- Slc1a3: (TS20, RT-PCR) PMID:16420439; (TS20, RT-PCR) PMID:26655900; 13 more
- Slc1a4: (TS27, RNA in situ) PMID:14651920
- Slc1a5: (TS22, RNA in situ) PMID:14681479; (TS23, RNA in situ) PMID:21267068
- Slc1a6: (TS28, RNA in situ) PMID:16602821
- Slc20a1: (TS23, RNA in situ) PMID:21267068; (TS22, RNA in situ) PMID:14681479
- Slc22a13: (TS22, RNA in situ) PMID:14681479; (TS23, RNA in situ) PMID:21267068
- Slc22a17: (TS22, RNA in situ) PMID:14681479; (TS28, RNA in situ) PMID:16602821
- Slc22a4: (TS23, RNA in situ) PMID:21267068
- Slc22a6: (TS28, RT-PCR)
- Slc23a2: (TS21, RT-PCR) PMID:27596508; (TS26, western) PMID:27596508; 21 more
- Slc23a3: (TS28, RT-PCR)
- Slc25a1: (TS28, RT-PCR) PMID:14614146
- Slc25a13: (TS23, RNA in situ) PMID:21267068
- Slc25a14: (TS23, RT-PCR) PMID:28276603; (TS26, RT-PCR) PMID:28276603; 1 more
- Slc25a22: (TS22, RNA in situ) PMID:14681479; (TS23, RNA in situ) PMID:21267068
- Slc25a27: (TS27, western) PMID:19646951; (TS28, western) PMID:19646951; 4 more
- Slc25a3: (TS28, RT-PCR) PMID:36627242; (TS22, RNA in situ) PMID:14681479
- Slc25a4: (TS28, knock-in reporter) PMID:9207786
- Slc26a2: (TS28, RT-PCR)
- Slc27a1: (TS22, RNA in situ) PMID:14681479; (TS23, RNA in situ) PMID:21267068
- Slc27a3: (TS22, RNA in situ) PMID:14681479
- Slc29a1: (TS28, RNA in situ) PMID:16602821
- Slc29a4: (TS28, knock-in reporter) PMID:24194600; (TS28, RT-PCR) PMID:17408864; 2 more
- Slc2a1: (TS28, RT-PCR)
- Slc2a12: (TS23, RNA in situ) PMID:21267068; (TS22, RNA in situ) PMID:14681479
- Slc2a3: (TS28, RNA in situ) PMID:16602821; (TS23, RNA in situ) PMID:21267068; 1 more
- Slc2a4: (TS28, RT-PCR); (TS28, western) PMID:10965149
- Slc30a1: (TS22, RNA in situ) PMID:14681479
- Slc30a10: (TS28, RNA in situ) PMID:16602821
- Slc30a3: (TS26, RNA in situ) PMID:12401442
- Slc31a1: (TS22, RNA in situ) PMID:14681479; (TS23, RNA in situ) PMID:21267068
- Slc32a1: (TS28, western) PMID:42072352; (TS28, western) PMID:28864826; 7 more
- Slc35b4: (TS22, RNA in situ) PMID:14681479
- Slc35d1 (solute carrier family 35 (UDP-glucuronic acid/UDP-N-acetylgalactosamine dual transporter), member D1): (TS28, knock-in reporter) PMID:24194600
- Slc35e4: (TS22, RNA in situ) PMID:14681479
- Slc35f1: (TS23, RNA in situ) PMID:21267068
- Slc35f2: (TS22, RNA in situ) PMID:14681479; (TS23, RNA in situ) PMID:21267068
- Slc35h1: (TS28, RNA in situ) PMID:16602821; (TS28, knock-in reporter) PMID:24194600
- Slc38a1: (TS23, RNA in situ) PMID:21267068
- Slc38a10: (TS22, RNA in situ) PMID:14681479
- Slc38a9: (TS24, RT-PCR) PMID:42072352; (TS28, RT-PCR) PMID:42072352
- Slc39a1: (TS22, RNA in situ) PMID:14681479
- Slc39a3: (TS22, RNA in situ) PMID:14681479; (TS23, RNA in situ) PMID:21267068
- Slc3a1: (TS22, RNA in situ) PMID:14681479
- Slc40a1: (TS28, knock-in reporter); (TS28, knock-in reporter) PMID:24194600
- Slc41a3: (TS22, RNA in situ) PMID:14681479
- Slc43a2: (TS23, RNA in situ) PMID:21267068
- Slc43a3: (TS28, RNA in situ) PMID:16602821
- Slc44a5: (TS23, RNA in situ) PMID:21267068
- Slc45a3 (solute carrier family 45, member 3): (TS22, RNA in situ) PMID:14681479; (TS23, RNA in situ) PMID:21267068
- Slc45a4: (TS28, RNA in situ) PMID:16602821; (TS23, RNA in situ) PMID:32075758
- Slc46a3: (TS28, knock-in reporter) PMID:24194600
- Slc4a10: (TS23, RNA in situ) PMID:15567717; (TS23, RNA in situ) PMID:21267068; 5 more
- Slc4a3: (TS23, RNA in situ) PMID:21267068; (TS22, RNA in situ) PMID:14681479
- Slc4a8: (TS22, RNA in situ) PMID:14681479; (TS23, RNA in situ) PMID:21267068
- Slc5a3: (TS22, RNA in situ) PMID:14681479
- Slc5a7: (TS22, RT-PCR) PMID:15885806; (TS27, western) PMID:15885806; 6 more
- Slc61a1: (TS28, RT-PCR) PMID:27272503
- Slc67a1: (TS22, RNA in situ) PMID:14681479
- Slc6a1: (TS22, RNA in situ) PMID:14681479; (TS23, RNA in situ) PMID:21267068; 1 more
- Slc6a11: (TS28, RT-PCR); (TS26, RNA in situ) PMID:30635555; 1 more
- Slc6a12: (TS28, RT-PCR)
- Slc6a13: (TS28, RT-PCR)
- Slc6a15: (TS23, RNA in situ) PMID:21267068
- Slc6a17: (TS22, RNA in situ) PMID:14681479; (TS23, RNA in situ) PMID:21267068
- Slc6a4: (TS28, immunohistochemistry) PMID:22623663; (TS28, RNA in situ) PMID:16602821
- Slc6a8: (TS22, RNA in situ) PMID:14681479; (TS27, RNA in situ) PMID:16033648
- Slc6a9: (TS28, RNA in situ) PMID:16602821; (TS28, RT-PCR); 1 more
- Slc72a1: (TS28, northern) PMID:9299464
- Slc75a1: (TS28, knock-in reporter) PMID:24194600
- Slc7a14: (TS28, RNA in situ) PMID:16602821
- Slc7a4: (TS23, RNA in situ) PMID:21267068; (TS22, RNA in situ) PMID:14681479
- Slc7a5: (TS28, RT-PCR) PMID:23696569; (TS27, RT-PCR) PMID:23696569; 2 more
- Slc7a8: (TS28, RT-PCR) PMID:23696569; (TS28, RT-PCR); 4 more
- Slc8a1: (TS22, RNA in situ) PMID:14681479; (TS22, RNA in situ) PMID:21862448; 7 more
- Slc8a2: (TS23, RNA in situ) PMID:21267068
- Slc8a3: (TS23, RNA in situ) PMID:21267068; (TS28, knock-in reporter) PMID:24194600
- Slc9a1: (TS22, RNA in situ) PMID:14681479
- Slc9a6: (TS23, RNA in situ) PMID:21267068; (TS28, knock-in reporter); 1 more
- Slc9a8: (TS22, RNA in situ) PMID:14681479
- Slc9d1: (TS28, knock-in reporter) PMID:24194600
- Slco1c1: (TS28, RNA in situ) PMID:16602821; (TS28, RT-PCR) PMID:23696569; 3 more
- Slco3a1: (TS26, RT-PCR) PMID:23696569; (TS28, RT-PCR) PMID:23696569; 2 more
- Slco4c1: (TS22, RNA in situ) PMID:14681479
- Slco5a1: (TS23, RNA in situ) PMID:21267068
- Slit2: (TS24, RNA in situ) PMID:17715346; (TS26, RT-PCR) PMID:27984743; 2 more
- Slitrk1: (TS25, RNA in situ) PMID:14550773
- Slitrk2: (TS28, RNA in situ) PMID:16602821; (TS28, RNA in situ) PMID:19924824
- Slitrk4: (TS25, RNA in situ) PMID:14550773
- Slk: (TS28, immunohistochemistry) PMID:12480135; (TS28, western) PMID:12480135; 1 more
- Sltm: (TS27, RNA in situ) PMID:16033648; (TS21, RNA in situ) PMID:16033648
- Smad1: (TS23, RNA in situ) PMID:9566949; (TS22, RNA in situ) PMID:14681479; 2 more
- Smad2: (TS23, RNA in situ) PMID:9566949; (TS20, RT-PCR) PMID:23622063; 2 more
- Smad5: (TS22, RNA in situ) PMID:14681479; (TS24, western) PMID:27680501
- Smad6 (SMAD family member 6): (TS28, RNA in situ) PMID:16602821
- Smad9: (TS24, western) PMID:27680501
- Smarca1: (TS28, northern) PMID:11359880; (TS28, RNA in situ) PMID:16602821; 2 more
- Smarca2: (TS24, immunohistochemistry) PMID:26655900; (TS26, RT-PCR) PMID:23359715; 8 more
- Smarca4: (TS22, RNA in situ) PMID:30186101; (TS22, RNA in situ) PMID:14681479; 6 more
- Smarca5: (TS22, RNA in situ) PMID:14681479; (TS21, RNA in situ) PMID:15618518; 1 more

Identifier: EMAPA:17544
Parent terms: part of telencephalon; part of cerebral hemisphere gray matter
Child terms with annotated genes: cerebral cortex mantle layer (267); cerebral cortex marginal layer (387); cerebral cortex ventricular layer (2597); cortical subplate (267); cerebral cortex subventricular zone (1249); cerebral cortex ventricular zone (176); cortical plate (2464); cerebral cortex intermediate zone (978); cerebral cortex marginal zone (90); neocortex (3261); cerebral cortex vascular element (32); cortical preplate (98)
